Poor speech
Homo sapiens, Human Phenotype Ontology gene annotations

Identifier: HP:0002465
Parent terms: is a Abnormal speech pattern

Genes with this phenotype in their diseases (198):
- CNTNAP2 (contactin associated protein 2): CNTNAP2-related developmental and epileptic encephalopathy (ORPHA:163681, frequent); cortical dysplasia-focal epilepsy syndrome (OMIM:610042)
- FDXR: Optic atrophy-ataxia-peripheral neuropathy-global developmental delay syndrome (ORPHA:543470, frequent)
- TELO2: TELO2-related intellectual disability-neurodevelopmental disorder (ORPHA:488642, frequent)
- AP4B1: Severe intellectual disability and progressive spastic paraplegia (ORPHA:280763, frequent)
- SMC1A: Cornelia de Lange syndrome 2 (OMIM:300590); Semilobar holoprosencephaly (ORPHA:220386, occasional)
- ATP6V1E1 (ATPase H+ transporting V1 subunit E1): Autosomal recessive cutis laxa type 2, classic type (ORPHA:357074, very frequent)
- ATP6V1A: Autosomal recessive cutis laxa type 2, classic type (ORPHA:357074, very frequent)
- DISP1: Midline interhemispheric variant of holoprosencephaly (ORPHA:93926, occasional); Lobar holoprosencephaly (ORPHA:93924, frequent); Alobar holoprosencephaly (ORPHA:93925, occasional); 1 more
- NAGS: Hyperammonemia due to N-acetylglutamate synthase deficiency (ORPHA:927, occasional)
- RAC1: Microcephaly-corpus callosum and cerebellar vermis hypoplasia-facial dysmorphism-intellectual disability syndrome (ORPHA:500159, frequent)
- SET: intellectual developmental disorder, autosomal dominant 58 (OMIM:618106)
- LARGE1: Congenital muscular dystrophy with intellectual disability (ORPHA:370968, occasional)
- RERE (arginine-glutamic acid dipeptide repeats): 1p36 deletion syndrome (ORPHA:1606, very frequent)
- AHDC1 (AT-hook DNA binding motif containing 1): AHDC1-related intellectual disability - obstructive sleep apnea - mild dysmorphism syndrome (OMIM:615829, 7/7)
- KAT6A (lysine acetyltransferase 6A): KAT6-related intellectual disability-craniofacial anomalies-cardiac defects syndrome (ORPHA:457193, very frequent)
- TRAPPC11: autosomal recessive limb-girdle muscular dystrophy type R18 (OMIM:615356)
- BRF1 (BRF1 general transcription factor IIIB subunit): Cerebellar-facial-dental syndrome (ORPHA:444072, frequent)
- EXT2: seizures-scoliosis-macrocephaly syndrome (OMIM:616682)
- TAF2: Microcephaly-thin corpus callosum-intellectual disability syndrome (ORPHA:397951, frequent)
- HDAC8: Wilson-Turner syndrome (ORPHA:3459, very frequent)
- UBE4B: 1p36 deletion syndrome (ORPHA:1606, very frequent)
- TRIO: intellectual developmental disorder, autosomal dominant 44, with microcephaly (OMIM:617061); Micrognathia-recurrent infections-behavioral abnormalities-mild intellectual disability syndrome (ORPHA:476126, very frequent)
- ATP10A: Angelman syndrome due to imprinting defect in 15q11-q13 (ORPHA:411515, occasional)
- EBF3: Distal deletion 10q syndrome (ORPHA:96148, frequent)
- ADPRS: neurodegeneration, childhood-onset, stress-induced, with variable ataxia and seizures (OMIM:618170)
- GUSB: mucopolysaccharidosis type 7 (OMIM:253220)
- MRPS2: combined oxidative phosphorylation deficiency 36 (OMIM:617950, 2/2)
- SNRPN: Angelman syndrome due to imprinting defect in 15q11-q13 (ORPHA:411515, occasional)
- ODC1: Global developmental delay-alopecia-macrocephaly-facial dysmorphism-structural brain anomalies syndrome (ORPHA:544488, occasional)
- TSC2: Tuberous sclerosis complex (ORPHA:805, occasional)
- RILPL1: oculopharyngodistal myopathy 4 (OMIM:619790, 1/2)
- PIGH: glycosylphosphatidylinositol biosynthesis defect 17 (OMIM:618010)
- UBE3A: Angelman syndrome due to maternal 15q11q13 deletion (ORPHA:98794, occasional); Angelman syndrome due to paternal uniparental disomy of chromosome 15 (ORPHA:98795, frequent); Angelman syndrome due to imprinting defect in 15q11-q13 (ORPHA:411515, occasional)
- ZIC2: Midline interhemispheric variant of holoprosencephaly (ORPHA:93926, occasional); Lobar holoprosencephaly (ORPHA:93924, frequent); Alobar holoprosencephaly (ORPHA:93925, occasional); 1 more
- PLCH1: Alobar holoprosencephaly (ORPHA:93925, occasional)
- TSC1: Tuberous sclerosis complex (ORPHA:805, occasional)
- SMARCA2: intellectual disability-sparse hair-brachydactyly syndrome (OMIM:601358)
- TRMT5: combined oxidative phosphorylation defect type 26 (OMIM:616539, 1/2)
- TUBB4A: leukodystrophy, hypomyelinating, 6 (OMIM:612438)
- FBXL3: intellectual disability, short stature, facial anomalies, and joint dislocations (OMIM:606220)
- ATP6V1B2: Autosomal dominant deafness-onychodystrophy syndrome (ORPHA:79499, occasional)
- TBCD: Early-onset progressive diffuse brain atrophy-microcephaly-muscle weakness-optic atrophy syndrome (ORPHA:496641, frequent)
- SATB2: SATB2-associated syndrome due to a pathogenic variant (ORPHA:576283, occasional)
- SYNGAP1: SYNGAP1-related developmental and epileptic encephalopathy (ORPHA:544254, frequent)
- CHMP1A (charged multivesicular body protein 1A): pontocerebellar hypoplasia type 8 (OMIM:614961)
- PAK1 (p21 (RAC1) activated kinase 1): intellectual developmental disorder with macrocephaly, seizures, and speech delay (OMIM:618158)
- GPR88: chorea, childhood-onset, with psychomotor retardation (OMIM:616939)
- PAK3: intellectual developmental disorder, X-linked 30 (OMIM:300558, 4/5)
- GAMT (guanidinoacetate N-methyltransferase): Guanidinoacetate methyltransferase deficiency (ORPHA:382, frequent)
- PYCR2: PYCR2-related microcephaly-progressive leukoencephalopathy (ORPHA:481152, occasional)
- KIF14: microcephaly 20, primary, autosomal recessive (OMIM:617914)
- POMT2: Congenital muscular dystrophy with intellectual disability (ORPHA:370968, occasional)
- FOXH1: Midline interhemispheric variant of holoprosencephaly (ORPHA:93926, occasional); Lobar holoprosencephaly (ORPHA:93924, frequent); Alobar holoprosencephaly (ORPHA:93925, occasional); 1 more
- UQCC2: mitochondrial complex III deficiency nuclear type 7 (OMIM:615824)
- STAG2 (STAG2 cohesin complex component): Alobar holoprosencephaly (ORPHA:93925, occasional); Semilobar holoprosencephaly (ORPHA:220386, occasional)
- NDUFA6: mitochondrial complex I deficiency, nuclear type 33 (OMIM:618253)
- POMT1: Congenital muscular dystrophy with intellectual disability (ORPHA:370968, occasional)
- FOXP2: Isolated childhood apraxia of speech (ORPHA:209908, frequent)
- PUS3: Severe growth deficiency-strabismus-extensive dermal melanocytosis-intellectual disability syndrome (ORPHA:488627, frequent)
- IQSEC2: intellectual developmental disorder, X-linked 1 (OMIM:309530)
- GLI2: Midline interhemispheric variant of holoprosencephaly (ORPHA:93926, occasional); Lobar holoprosencephaly (ORPHA:93924, frequent); Alobar holoprosencephaly (ORPHA:93925, occasional); 1 more
- FMN2: intellectual developmental disorder, autosomal recessive 47 (OMIM:616193, 4/5)
- GATA4: 8p23.1 microdeletion syndrome (ORPHA:251071, frequent)
- FRMD4A: Severe intellectual disability-corpus callosum agenesis-facial dysmorphism-cerebellar ataxia syndrome (ORPHA:466688, occasional)
- CRIPTO: Midline interhemispheric variant of holoprosencephaly (ORPHA:93926, occasional); Lobar holoprosencephaly (ORPHA:93924, frequent); Alobar holoprosencephaly (ORPHA:93925, occasional); 1 more
- GATAD2B: severe intellectual disability-poor language-strabismus-grimacing face-long fingers syndrome (OMIM:615074); Severe intellectual disability-poor language-strabismus-grimacing face-long fingers syndrome (ORPHA:363686, frequent)
- SARDH: Sarcosinemia (ORPHA:3129, occasional)
- EIF2S3: MEHMO syndrome (OMIM:300148)
- TBCK: hypotonia, infantile, with psychomotor retardation and characteristic facies 3 (OMIM:616900)
- CHMP2B: Behavioral variant of frontotemporal dementia (ORPHA:275864, very frequent)
- RLIM: intellectual disability, X-linked 61 (OMIM:300978)
- GNPTAB (N-acetylglucosamine-1-phosphate transferase subunits alpha and beta): Mucolipidosis type II (ORPHA:576, frequent)
- PSEN1: Behavioral variant of frontotemporal dementia (ORPHA:275864, very frequent)
- MAB21L1: Cerebello-oculo-facio-genital syndrome (ORPHA:495875, frequent)
- FGF12: developmental and epileptic encephalopathy, 47 (OMIM:617166)
- UNC80: hypotonia, infantile, with psychomotor retardation and characteristic facies 2 (OMIM:616801)
- DAG1: Alpha-dystroglycan-related limb-girdle muscular dystrophy R16 (ORPHA:280333, occasional)
- INPP5E: MORM syndrome (ORPHA:75858, frequent)
- LRPPRC (leucine rich pentatricopeptide repeat containing): Congenital lactic acidosis, Saguenay-Lac-Saint-Jean type (ORPHA:70472, frequent)
- SOBP: impaired intellectual development, anterior maxillary protrusion, and strabismus (OMIM:613671)
- GAS1 (growth arrest specific 1): Midline interhemispheric variant of holoprosencephaly (ORPHA:93926, occasional); Lobar holoprosencephaly (ORPHA:93924, frequent); Alobar holoprosencephaly (ORPHA:93925, occasional); 1 more
- AP1S2: Fried syndrome (ORPHA:85335, very frequent)
- COG8: COG8-CDG (ORPHA:95428, frequent)
- CIC: intellectual developmental disorder, autosomal dominant 45 (OMIM:617600)
- ZNF148: global developmental delay, absent or hypoplastic corpus callosum, and dysmorphic facies (OMIM:617260, 1/4)
- RTTN: microcephalic primordial dwarfism due to RTTN deficiency (OMIM:614833); Microcephalic cortical malformations-short stature due to RTTN deficiency (ORPHA:468631, frequent)
- CSF1R (colony stimulating factor 1 receptor): brain abnormalities, neurodegeneration, and dysosteosclerosis (OMIM:618476)
- NODAL: Midline interhemispheric variant of holoprosencephaly (ORPHA:93926, occasional); Lobar holoprosencephaly (ORPHA:93924, frequent); Alobar holoprosencephaly (ORPHA:93925, occasional); 1 more
- ZEB2: Mowat-Wilson syndrome due to a ZEB2 point mutation (ORPHA:261552, very rare); Mowat-Wilson syndrome due to monosomy 2q22 (ORPHA:261537, very rare)
- MID2: intellectual developmental disorder, X-linked 101 (OMIM:300928, 4/6)
- TREM2: Behavioral variant of frontotemporal dementia (ORPHA:275864, very frequent)
- NONO: Macrocephaly-intellectual disability-left ventricular non compaction syndrome (ORPHA:466791, occasional)
- CASZ1: 1p36 deletion syndrome (ORPHA:1606, very frequent)
- HS6ST2: Paganini-Miozzo syndrome (OMIM:301025, 2/2)
- NDUFA13: mitochondrial complex I deficiency, nuclear type 28 (OMIM:618249)
- NDST1: intellectual developmental disorder, autosomal recessive 46 (OMIM:616116)
- UBE2A: intellectual developmental disorder, X-linked, syndromic, Nascimento type (OMIM:300860, 1/3); X-linked intellectual disability, Nascimento type (ORPHA:163956, very frequent)
- ASPA: Mild Canavan disease (ORPHA:314918, frequent)
- CHSY1: Temtamy preaxial brachydactyly syndrome (ORPHA:363417, occasional)
- OCA2: Angelman syndrome due to maternal 15q11q13 deletion (ORPHA:98794, occasional)
- TRMT10A: Primary microcephaly-mild intellectual disability-young-onset diabetes syndrome (ORPHA:391408, frequent)
- APC2: intellectual developmental disorder, autosomal recessive 74 (OMIM:617169, 2/2)
- SIX3: Midline interhemispheric variant of holoprosencephaly (ORPHA:93926, occasional); Lobar holoprosencephaly (ORPHA:93924, frequent); Alobar holoprosencephaly (ORPHA:93925, occasional); 1 more
- DYM: Dyggve-Melchior-Clausen disease (ORPHA:239, occasional)
- WDR45: Beta-propeller protein-associated neurodegeneration (ORPHA:329284, frequent); neurodegeneration with brain iron accumulation 5 (OMIM:300894)
- HSPG2: 1p36 deletion syndrome (ORPHA:1606, very frequent)
- DLL1 (delta like canonical Notch ligand 1): Midline interhemispheric variant of holoprosencephaly (ORPHA:93926, occasional); Lobar holoprosencephaly (ORPHA:93924, frequent); Alobar holoprosencephaly (ORPHA:93925, occasional); 1 more
- RNASET2: cystic leukoencephalopathy without megalencephaly (OMIM:612951)
- TRRAP (transformation/transcription domain associated protein): developmental delay with or without dysmorphic facies and autism (OMIM:618454)
- PIGC: glycosylphosphatidylinositol biosynthesis defect 16 (OMIM:617816, 3/3)
- FGF8: Midline interhemispheric variant of holoprosencephaly (ORPHA:93926, occasional); Lobar holoprosencephaly (ORPHA:93924, frequent); Alobar holoprosencephaly (ORPHA:93925, occasional); 1 more
- PDPN: 1p36 deletion syndrome (ORPHA:1606, very frequent)
- MID1 (midline 1): Opitz GBBB syndrome (ORPHA:2745, occasional)
- GMPPB: Congenital muscular dystrophy with intellectual disability (ORPHA:370968, occasional)
- WDR73: Galloway-Mowat syndrome 1 (OMIM:251300)
- CAMK2G: intellectual developmental disorder 59 (OMIM:618522, 1/1)
- FGFR1: Lobar holoprosencephaly (ORPHA:93924, frequent); Semilobar holoprosencephaly (ORPHA:220386, occasional)
- TGIF1: Midline interhemispheric variant of holoprosencephaly (ORPHA:93926, occasional); Lobar holoprosencephaly (ORPHA:93924, frequent); Alobar holoprosencephaly (ORPHA:93925, occasional); 1 more
- LAS1L: Wilson-Turner syndrome (ORPHA:3459, very frequent)
- MTO1: mitochondrial hypertrophic cardiomyopathy with lactic acidosis due to MTO1 deficiency (OMIM:614702); Mitochondrial hypertrophic cardiomyopathy with lactic acidosis due to MTO1 deficiency (ORPHA:314637, occasional)
- KCNAB2: 1p36 deletion syndrome (ORPHA:1606, very frequent)
- WIPI2: intellectual developmental disorder with short stature and variable skeletal anomalies (OMIM:618453)
- PPP1R15B: Primary microcephaly-mild intellectual disability-young-onset diabetes syndrome (ORPHA:391408, frequent)
- OPHN1: X-linked intellectual disability-cerebellar hypoplasia syndrome (ORPHA:137831, frequent)
- SLC6A17: Progressive essential tremor-speech impairment-facial dysmorphism-intellectual disability-abnormal behavior syndrome (ORPHA:457212, frequent)
- ATP1A1: Primary hypomagnesemia-refractory seizures-intellectual disability syndrome (ORPHA:564178, frequent)
- HEPHL1: pili torti-developmental delay-neurological abnormalities syndrome (OMIM:261990, 1/1)
- NDUFS1: mitochondrial complex I deficiency, nuclear type 5 (OMIM:618226)
- SKI: 1p36 deletion syndrome (ORPHA:1606, very frequent)
- SNAP25: congenital myasthenic syndrome 18 (OMIM:616330, 1/1)
- ATAD3A: Ocular anomalies-axonal neuropathy-developmental delay syndrome (ORPHA:496790, frequent)
- NAA20: intellectual developmental disorder, autosomal recessive 73 (OMIM:619717, 1/5)
- DYRK1A: DYRK1A-related intellectual disability syndrome due to 21q22.13q22.2 microdeletion (ORPHA:268261, frequent)
- SASS6: microcephaly 14, primary, autosomal recessive (OMIM:616402, 4/4)
- STIL: Midline interhemispheric variant of holoprosencephaly (ORPHA:93926, occasional); Lobar holoprosencephaly (ORPHA:93924, frequent); Alobar holoprosencephaly (ORPHA:93925, occasional); 1 more
- SLC39A8: SLC39A8-CDG (ORPHA:468699, occasional)
- VLDLR: cerebellar ataxia, impaired intellectual development, and dysequilibrium syndrome 1 (OMIM:224050)
- POMK: muscular dystrophy-dystroglycanopathy (congenital with brain and eye anomalies), type a, 12 (OMIM:615249)
- SMC3: Cornelia de Lange syndrome 3 (OMIM:610759)
- PPP2R1A: Houge-Janssens syndrome type 2 (ORPHA:457284, frequent)
- NGLY1: Alacrimia-choreoathetosis-liver dysfunction syndrome (ORPHA:404454, frequent)
- CTNNB1: Intellectual disability-eye abnormalities-microcephaly-peripheral spasticity syndrome (ORPHA:404473, very frequent)
- NALCN: hypotonia, infantile, with psychomotor retardation and characteristic facies 1 (OMIM:615419)
- KIF15 (kinesin family member 15): 21q22.11q22.12 microdeletion syndrome (ORPHA:261323, occasional)
- SGSM3: autosomal recessive intellectual developmental disorder 84 (OMIM:620401, 1/1)
- KMT2B: intellectual developmental disorder, autosomal dominant 68 (OMIM:619934, 1/1)
- PRKCZ: 1p36 deletion syndrome (ORPHA:1606, very frequent)
- MAPT: Progressive supranuclear palsy-progressive non-fluent aphasia syndrome (ORPHA:240112, frequent); Behavioral variant of frontotemporal dementia (ORPHA:275864, very frequent)
- KANSL1: Koolen-de Vries syndrome (OMIM:610443)
- SYT1: Infantile hypotonia-oculomotor anomalies-hyperkinetic movements-developmental delay syndrome (ORPHA:522077, occasional)
- TUBB3: Cortical dysgenesis with pontocerebellar hypoplasia due to TUBB3 mutation (ORPHA:300570, frequent)
- TAF6: Alazami-Yuan syndrome (OMIM:617126)
- FKRP: Congenital muscular dystrophy with intellectual disability (ORPHA:370968, occasional)
- MMP23B: 1p36 deletion syndrome (ORPHA:1606, very frequent)
- AP4M1 (adaptor related protein complex 4 subunit mu 1): Severe intellectual disability and progressive spastic paraplegia (ORPHA:280763, frequent)
- HNRNPK: Neurodevelopmental disorder-craniofacial dysmorphism-cardiac defect-skeletal anomalies syndrome due to a point mutation (ORPHA:453504, frequent); Au-Kline syndrome (OMIM:616580); Neurodevelopmental disorder-craniofacial dysmorphism-cardiac defect-skeletal anomalies syndrome due to 9q21.3 microdeletion (ORPHA:352665, frequent)
- IFNG: Tuberous sclerosis complex (ORPHA:805, occasional)
- DOCK7: Early-onset epileptic encephalopathy-cortical blindness-intellectual disability-facial dysmorphism syndrome (ORPHA:411986, frequent)
- GABRD: 1p36 deletion syndrome (ORPHA:1606, very frequent)
- SLC39A14: Dystonia-parkinsonism-hypermanganesemia syndrome (ORPHA:521406, frequent)
- MED13L: Developmental delay-facial dysmorphism syndrome due to MED13L deficiency (ORPHA:369891, frequent); cardiac anomalies - developmental delay - facial dysmorphism syndrome (OMIM:616789)
- RAB39B: early-onset parkinsonism-intellectual disability syndrome (OMIM:311510)
- PTCH1: Midline interhemispheric variant of holoprosencephaly (ORPHA:93926, occasional); Lobar holoprosencephaly (ORPHA:93924, frequent); Alobar holoprosencephaly (ORPHA:93925, occasional); 1 more
- PRDM16: 1p36 deletion syndrome (ORPHA:1606, very frequent)
- PLPBP: epilepsy, early-onset, vitamin B6-dependent (OMIM:617290)
- ITPR1 (inositol 1,4,5-trisphosphate receptor type 1): spinocerebellar ataxia type 29 (OMIM:117360, 2/2)
- LUZP1: 1p36 deletion syndrome (ORPHA:1606, very frequent)
- YME1L1: optic atrophy 11 (OMIM:617302, 1/3)
- MAN1B1 (mannosidase alpha class 1B member 1): MAN1B1-CDG (ORPHA:397941, frequent)
- CDC42: Takenouchi-Kosaki syndrome (ORPHA:487796, occasional)
- GJC2: leukodystrophy, hypomyelinating, 2 (OMIM:608804)
- DIAPH1: progressive microcephaly-seizures-cortical blindness-developmental delay syndrome (OMIM:616632)
- CCDC22: Ritscher-Schinzel syndrome 2 (OMIM:300963, 2/2)
- AP4S1: Severe intellectual disability and progressive spastic paraplegia (ORPHA:280763, frequent)
- NUBPL: mitochondrial complex I deficiency, nuclear type 21 (OMIM:618242)
- SHH: Midline interhemispheric variant of holoprosencephaly (ORPHA:93926, occasional); Lobar holoprosencephaly (ORPHA:93924, frequent); Alobar holoprosencephaly (ORPHA:93925, occasional); 1 more
- VPS11: leukodystrophy, hypomyelinating, 12 (OMIM:616683); VPS11-related autosomal recessive hypomyelinating leukodystrophy (ORPHA:466934, frequent)
- CAD: developmental and epileptic encephalopathy, 50 (OMIM:616457)
- TRAPPC10: neurodevelopmental disorder with microcephaly, short stature, and speech delay (OMIM:620027, 1/2)
- CLIC2: X-linked intellectual disability-cardiomegaly-congestive heart failure syndrome (ORPHA:324410, occasional)
- ALG9: ALG9-congenital disorder of glycosylation (OMIM:608776)
- VCP: Behavioral variant of frontotemporal dementia (ORPHA:275864, very frequent)
- ATP6V0A2: Autosomal recessive cutis laxa type 2, classic type (ORPHA:357074, very frequent)
- CDON: Midline interhemispheric variant of holoprosencephaly (ORPHA:93926, occasional); Lobar holoprosencephaly (ORPHA:93924, frequent); Alobar holoprosencephaly (ORPHA:93925, occasional); 1 more
- FOXRED1 (FAD dependent oxidoreductase domain containing 1): mitochondrial complex I deficiency, nuclear type 19 (OMIM:618241)
- PPP2R5D: Houge-Janssens syndrome type 1 (ORPHA:457279, frequent)
- ADK: adenosine kinase deficiency (OMIM:614300, 2/2)
- CHKB: megaconial type congenital muscular dystrophy (OMIM:602541)
- SQSTM1: Behavioral variant of frontotemporal dementia (ORPHA:275864, very frequent)
- SLC35A1: SLC35A1-congenital disorder of glycosylation (OMIM:603585)
- TMEM106B: Behavioral variant of frontotemporal dementia (ORPHA:275864, very frequent)
- AP4E1: Severe intellectual disability and progressive spastic paraplegia (ORPHA:280763, frequent)
- SLC19A3: Infantile spasms-psychomotor retardation-progressive brain atrophy-basal ganglia disease syndrome (ORPHA:263410, frequent)
- MED25: Basel-Vanagaite-Smirin-Yosef syndrome (ORPHA:464738, frequent)
- ALDH3A2 (aldehyde dehydrogenase 3 family member A2): Sjögren-Larsson syndrome (ORPHA:816, occasional)
- GRN: Behavioral variant of frontotemporal dementia (ORPHA:275864, very frequent)
- DLAT (dihydrolipoamide S-acetyltransferase): pyruvate dehydrogenase E2 deficiency (OMIM:245348)
- SPEN: 1p36 deletion syndrome (ORPHA:1606, very frequent)
